Organism: Homo sapiens
Source: miEAA, miRTarBase mature

microRNAs (3):
hsa-miR-192-5p hsa-miR-215-5p hsa-miR-335-5p

microRNA set: MMP20
